microRNA set: positive regulation of xenophagy (GO:1904417)
Species: Mus musculus
Database: miEAA, GO Annotations indirect mature

microRNAs (18):
- mmu-miR-5135
- mmu-miR-124-3p
- mmu-miR-139-5p
- mmu-miR-665-3p
- mmu-miR-3082-5p
- mmu-miR-3473c
- mmu-miR-759
- mmu-miR-883b-3p
- mmu-miR-26a-5p
- mmu-miR-15a-5p
- mmu-miR-1195
- mmu-miR-1199-5p
- mmu-miR-150-5p
- mmu-miR-363-5p
- mmu-miR-883a-3p
- mmu-miR-3089-5p
- mmu-miR-804
- mmu-miR-876-5p
